Gene set: protein methylation
Species: Homo sapiens
Database: Harmonizome dataset GO Biological Process Annotations 2025
Description: The addition of a methyl group to a protein amino acid. A methyl group is derived from methane by the removal of a hydrogen atom. (Gene Ontology, GO_0006479)
Link: http://amigo.geneontology.org/amigo/term/GO:0006479
Set type: biological process
Association: gene-biological process associations from curated gene annotations
Measurement: association by literature curation

Genes (30):
VCPKMT, METTL22, HEMK2, BHMT, SETD3, EEF1AKMT1, TSLIG3A, RAB6A, SNRPB, NTMT2, GSPT1, CSKMT, PCMT1, PRDM12, ETF1, ATPSCKMT, SNRPD3, PRMT8, METTL21C, LCMT1, PRMT7, EEF1AKMT3, ICMT, TRMT112, METTL21A,
PRMT2, EEF1AKMT2, PRMT1, PRMT5, TSLIG3B
